PSAT1P1 (Homo sapiens): relations recorded in curated interaction databases

PSAT1P1 interacts with HUWE1 (BioGRID) [PMID 25147182].